Organism: Homo sapiens
Source: ChEA3 tissue library, circulatory
Content: genes co-expressed with the factor in samples of this tissue

Co-expressed genes (300):
RBM33, KMT2C, MED13L, UBN2, SMG1, POGZ, NIPBL, BPTF, BAZ2B, NR2C2, WNK1, NFAT5, USF3, STK33, ATXN7, ZNF445, MLLT10, PHIP, LRCH3, CFLAR, SOS1, RCOR3, BMS1P1, AAK1, LATS1,
MAK, ZBTB44, NSD3, ASB4, ERVW-1, TTBK2, ZBTB37, FNTA, ARID1B, TIGD1, B4GALNT2, CCDC125, CYB5R4, POU2F1, ATF7IP, TTC34, SHPRH, RP11-124L9.2, UNC80, LNPEP, NFX1, ZNF782, RP11-147L13.7, KLF8, STARD9,
SYNE2, INO80D, TUT4, LPP, NEB, MKLN1, PIAS1, ASH1L, AKR1B15, UTS2B, CARINH, PHC3, TET2, IGFL4, SCAF11, MBD5, TPH2, USP34, FGF13, N4BP2L2, VNN3P, DMTF1, FOXN3, EFCAB13, ATAD2B,
ARID2, AC024560.3, NXNL2, DGKH, NKTR, AGO4, RP11-308D16.2, ARL17A, GATAD1, POLR1HASP, KANSL1L, HECTD4, SPATA6L, AGO3, DPY19L2P2, LYST, CPLANE1, JAK2, HELZ, C4BPB, GAB1, AC008072.1, DICER1, GOLGA2P5, NCOR1,
EYS, PRDM2, CAPS2, HMBOX1, VPS13B, RPAP2, ZNF280D, LHFPL5, ZNF670-ZNF695, ARHGAP26, ZNF37A, CC2D2B, CTD-2311M21.2, MED13, ANKLE1, OLA1P3, MYORG, RP11-203I2.2, PFN1P2, KLRD1, HELB, AL023806.1, ACSM2A, RAB11FIP1P1, TAOK1,
KIAA0825, GOLGA2P11, PEAK1, EPPIN, CCDC30, ZNF233, CDKL5, ZNF529, TRAPPC3L, BLTP1, NCBP3, CTD-2554C21.2, MTRFR, DDHD1, LRIG2, SPEF2, RP11-22B10.3, TRIM33, AFF4, CHD9, POU5F2, NUDT16L2P, AFF1, TMC2, DELEC1,
KDM7A, OGA, MTCYBP32, PUM2, NOPCHAP1, KAT6A, ZNF562, CEP350, RNPC3, NPIPB9, MYO9A, MON2, GPR18, REV3L, NPAP1, ZNF154, MUC20, ZNF471, PCNX1, RP11-646I6.3, ATXN2, CD302, BLOC1S6, ZNF91, HOOK3,
DDX17, GALR1, FAM241A, HIPK3, LINC02898, SERPINA10, EP300, RAPGEF6, ZNF37BP, LRRC37B, UBXN7, NUFIP2, RP11-484L7.2, ARHGEF6, HECTD2, ATOSA, XRN1, NPIPB5, DYNAP, KANSL1, RP11-453N18.1, ZNF347, CERS6, CLN5, LASP1NB,
GPATCH2L, C2CD3, ZNF44, SECISBP2, SOX5, SULT1C5P, ZMYM2, ZSCAN30, FAM47E, SPEN, LDLRAD4, ZNF780B, CCDC171, USP49, ZNF621, CCDC148, KIAA2012, LRCH1, ATP10B, ARHGEF9, CYB5R5, PCDHA4, CFAP69, PGBD2, GOLGA8J,
VPS13C, ZEB2, ZNF791, TEX9, TEX35, GADL1, ZBTB25, ZNF235, BRAF, RP11-33B1.1, PIKFYVE, NHLRC2, ALMS1, GLB1L3, SPDYE16, PTAR1, KCNJ13, ZNF480, NPIPB4, TRDMT1, RP11-504P24.3, POLR2J2, ANKRD36BP2, AL590762.10, ASPA,
ZNF638, ANKRD20A19P, VPS13D, ZFYVE16, CLASP1, AC073333.1, ASB14, FAM135A, RP11-9J18.1, MTCO2P11, SZT2, PDE7A, TMEM14EP, CRLF3, ZNF814, LRRC37A3, MPPED2, QKI, ROCK1, SMG1P1, CEP95, ZNF292, RP11-231N9.1, BRWD1, AQP7,
SCART1, PPIP5K2, SMAD2, LRRC37BP1, NEDD4, SPATA6, SMG1P3, AL136097.1, RP11-153M7.3, SHOC1, DNHD1, ZNF546, SMCHD1, WASH5P, RP11-1023L17.1, ADGB, AC092881.1, LCOR, NAIP, KYNU, ZNF264, ACOT11, RBL2, SETD2, FAM13B

Transcription factor: KMT2A (lysine methyltransferase 2A)
